Organism: Homo sapiens
Source: Harmonizome dataset GO Biological Process Annotations 2025
Set type: biological process
Association: gene-biological process associations from curated gene annotations
Measurement: association by literature curation

Genes (22):
VGLL4, TBX5, MEF2C, BMPR1A, TP73, FGFR2, NRG1, BMP10, ZFPM2, LONP1, RBP4, TBX2, RBPJ, FGF13, RUNX1, TBX20, TGFBR3, NOG, GLI1, ERBB4, TGFBR1, NOTCH1

Set: regulation of cardiac muscle cell proliferation
Any process that modulates the frequency, rate or extent of cardiac muscle cell proliferation. (Gene Ontology, GO_0060043)
Link: http://amigo.geneontology.org/amigo/term/GO:0060043
